Organism: Gallus gallus
Source: Gene Ontology annotations
Aspect: biological process
Evidence codes: IBA biological aspect of ancestor; IEA electronic annotation

Genes annotated directly (1):
- ARHGAP5 (Rho GTPase activating protein 5): involved in, IBA

Genes annotated directly: involved in, IEA (5):
MSN, MTOR, RPTOR, SLC9A3R1, RAP1GAP2

Further genes annotated to more specific terms (49):
DEPTOR, GOLGA4, VIM, DSCAM, WNK1, ULK1, BMPR2, PRR16, ANO6, CLNS1A, AQP1, OLFM1, PTPRS, SEMA3G, AQP4, ISLR2, NTN1, PLXNA4, NTRK2, CAV3, P2RX7, SEMA7A, ZFYVE27, TRPV2, SEMA4D,
TWF2, ABCB8, EPHA7, STK39, CDH2, EFNA5, ISLR, MAP3K13, POU4F2, SLC12A1, SCT, CTTN, MAP2, KCNMA1, AQP11, GNB3, ABL1, DIP2B, ULK2, JUP, LRRC8A, SIN3A, AQP12A, GPRC5B

GO term: regulation of cell size
Any process that modulates the size of a cell.
Identifier: GO:0008361
Synonyms: cell size control
Parent terms: is a regulation of cellular component size
Child terms with annotated genes: cell volume homeostasis (16); negative regulation of cell size (2); positive regulation of cell size (1); regulation of extent of cell growth (30)
